Organism: Mus musculus
Source: Mouse Genome Informatics, Mammalian Phenotype annotations of single-gene genotypes

Genes whose perturbation gives this phenotype (9):
- Cav1 (caveolin 1, caveolae protein): Cav1<tm1Mls>/Cav1<tm1Mls> PMID:12368209
- Hras (Hras proto-oncogene, GTPase): Hras<tm2Xbr>/Hras<tm2Xbr> PMID:18483625
- Rb1 (RB transcriptional corepressor 1): Rb1<tm1Fad>/Rb1<tm1Fad> PMID:19506017; Rb1<tm2.1Jyjw>/Rb1<tm2.1Jyjw> PMID:19506017
- Cdkn2c (cyclin dependent kinase inhibitor 2C): Cdkn2c<tm1Bbd>/Cdkn2c<tm1Bbd> PMID:10880462
- Brca1 (breast cancer 1, early onset): Brca1<tm4Cxd>/Brca1<tm4Cxd> PMID:16943438; Brca1<tm5.1Cxd>/Brca1<tm5.1Cxd> PMID:19996295
- Sirt2 (sirtuin 2): Sirt2<tm1.1Cxd>/Sirt2<tm1.1Cxd> PMID:22014574
- Apc (APC, WNT signaling pathway regulator): Apc<Min>/Apc<+> PMID:8415640
- Akt1 (Akt serine/threonine kinase 1): Akt1<tm1.1Mjl>/Akt1<+> PMID:31194862
- Cdh3 (cadherin 3): Cdh3<tm1Hyn>/Cdh3<tm1Hyn> PMID:9362520

Phenotype: mammary gland hyperplasia
increase in the number of normal cells in normal arrangement in the mammary gland, typically resulting in increased size
Identifier: MP:0000630
Synonyms: breast hyperplasia; Brustdruese hyperplasia; glandula mammaria hyperplasia; Lactiferous gland hyperplasia; lactiferous gland hyperplasia; Lobe of breast hyperplasia
Parent terms: is a abnormal mammary gland morphology
